H3K27ac_fibroblast of lung_hg19_1
Homo sapiens, Harmonizome dataset ENCODE Histone Modification Site Profiles

Set type: histone modification site profile
Association: gene-histone modification site profile associations by modification of histone near gene in cell line
Measurement: histone DNA-binding by ChIP-seq

Genes (2162):
COASY, CDA, HDHD5-AS1, AMZ2, CCZ1B, CEP55, ABI3BP, CD46, ADRB2, CFAP61, CD24, EPCIP-AS1, CNOT1, ARID4A, ATP5F1E, CALM1, CROT, CEP44, CENPU, CALCOCO1, ARSA, CFAP43, ARL3, COMMD9, ARHGAP20,
ADNP, ATP13A1, BRCA1, ATP1A1-AS1, ARPC2, CWC27, MIA2, ADCK5, CT62, ADAM33, ANKEF1, C2CD2L, ABCA15P, CCDC12, CRTC1, CIPC, CASP10, ARPC1A, CMYA5, BUB1, CEP19, KCNJ5-AS1, CNKSR3, CBLL1, ATP6V0CP3,
CDK16, ARRDC1-AS1, ACACA, COMMD7, CCNC, POLR1G, COL6A2, ADCY3, BNIP3L, C1QTNF2, ALOXE3, CENPS-CORT, ATOH7, DMAC2, C2CD3, AASS, JHY, ARL6, CPNE2, CLIP4, ALKBH6, CSGALNACT1, CFAP410, CLDN23, CASKIN2,
ARL15, C19orf12, C17orf58, AIMP2, CHAF1B, BACC1, YJU2, COLGALT2, ADPRH, CNST, CDC5L, AGTRAP, COMMD4, AFF4, CREBRF, ACYP1, ALDH2, CAMSAP2, CEP89, ARMC10, CASP8AP2, AP2S1, BDP1, CCDC157, SVBP,
CPNE3, COX5B, ABCB8, AQR, CSDC2, CNN1, CCNB1, ATF7IP2, CDK11B, ATP8B2, AMD1, CENPB, BLVRB, BACH1, CDPF1, AHSA2P, CFAP119, BAX, TEDC2, CCS, CEP57L1, CEP85, CAMKK2, AACS, ANKRD54,
SAMTOR, CTSZ, BCL2L11, AGA, CCDC66, C8orf58, COPS5, CETN4P, ALKBH1, ACOT1, CFH, APBB1, CTH, C1S, CADPS2, CTSS, ARMC9, CTDP1, CDV3, ADSL, ATP10D, CDC73, LINC02897, CCDC28A, LINC02913,
UTP4, ATOH8, AVL9, ACTR10, COMMD3-BMI1, CRCP, CPE, ALG12, CHST15, ATR, BAZ1B, CDKN3, CPSF1, BRD4, ATG4A, AMACR, CLDN15, CFDP1, CCNB2, SLF1, ALKBH5, ABCC4, CLPTM1L, ADNP2, ANKRD39,
CDH11, MAPDA, COL12A1, ABI3, ARID2, CS, C2orf69, AIMP1, COX8A, COX7A1, ARL4A, AGRN, BAG5, CKMT2, AIP, ATG16L2, CNN2, CCDC159, CEPT1, CASP3, TRAPPC14, LINC02693, AGGF1, AGFG1, BOLA3-DT,
COQ3, CMBL, COG4, CBS, CENPBD1P, CMAHP, CCDC92, COX6B1, AHCYL2, CD160, ANKRD36, S1PR3, COPA, CENPP, CLNS1A, C10orf95, CMTR1, C12orf60, ATF5, BGN, CSTF1, CPS1, CSRP2, CBY1, AKAP8L,
CARD9, BRD1, CACHD1, ACVR1B, CCDC74A, CACNB1, AK5, COPS3, COX5A, AP1B1, CSTPP1, AARS1, CRK, ABCB6, C20orf141, CTBP1-DT, BBOF1, BAG4, B3GALNT2, ANKRD49, CCDC127, BCAT2, CARINH, ARL8A, CSTB,
ARL2BP, ARFGAP3, ACTR2, BTBD6, C1QTNF6, ATP11A, ANGPTL2, CCDC107, COA7, BARD1, TCIM, CAMKMT, BEND6, ARL8B, AUH, CALCOCO2, BTN3A3, CLEC16A, CENPC, ADM5, AKAP8, CTNNBL1, CCAR1, COX20, ARHGAP19,
CCNT1, C15orf61, AIFM2, COX7C, ATRX, FAAP24, CPAP, CREG1, CENATAC, ATP5MGL, ANAPC1, ATP5PD, APCDD1, CDK19, ASAH2B, ACMSD, CHST10, BRF1, BACH2, CCN2, ADCY6, CCDC97, C9orf72, ARMC2, CDCA7,
CLIP3, CKAP2L, ARRDC4, ARPIN-AP3S2, WDCP, BECN1, BAMBI, BCAP29, ASB13, CLCN3, CCDC61, CACNA1H, CAPS2, ACADS, BTAF1, BSG, ARL14EP, CNOT2, ABCG2, BDH2, CNOT8, ATP5PB, ABL2, ADAMTS14, AMT,
BDKRB2, INTS15, CDK12, ATG3, ADAM15, HAPSTR1, BOK, CDC42SE1, BIRC2, BRMS1L, CBX5, AMIGO3, ANK2, ANO6, APBA3, BCOR, BEX4, CDKAL1, ADORA3, C16orf95, ATF7IP, CBR3, CACUL1, CENPI, CHMP3,
CDCA8, CUEDC2, CFAP276, BBS7, B4GALT7, BRD8, CHCHD5, CTTNBP2, AGPAT2, CRYM, GON7, BET1, APOBEC3G, COX6C, COIL, ACO2, CAGE1, AHR, CCT6A2P, BBS1, ACOX2, CACTIN-AS1, QNG1, CRELD2, ANKRD1,
ATXN10, CHD8, CCSAP, ARHGAP5, CCNH, CNPY4, ANKRD34A, CBL, ANO8, AFG3L2, C19orf48P, C1RL-AS1, COQ10B, CTU2, ADAM12, CHIC2, APTX, C9orf78, ADAP2, CHST11, ARHGEF40, ALDH1L2, CHCHD10, ARID5B, ACLY,
C6orf89, CAPZA2, CAPNS1, CFAP36, CIAPIN1, ARK2N, CBR1, CDKL2, CFL1P1, SGF29, BRPF3, BCKDK, CASD1, ADPGK, ATF3, CLDN20, CTC1, COQ2, ADAMTS9, ARPC4-TTLL3, ADAM17, CRABP2, ATP6V1G2, COL13A1, CDKL3,
CDKL1, C19orf25, AHNAK, CCDC167, C3orf62, ALG14, LTAP1, ARHGAP6, CCDC93, CD58, MRNIP, CCDC148, CCDC169-SOHLH2, ADORA2B, ACADM, ATG10, CENPL, BFSP1, ATF7, AIRIM, AEBP2, ACAP3, ABHD17A, BORA, ABHD13,
APPL1, CHMP2B, BBIP1, CLIC4, CPEB2, GET3, CDH6, CDAN1, CDK5RAP2, ABCD1, ATP5IF1, CATSPERB, ANTXRL, CFL2, DMAC2L, CRELD1, CCT5, AP3S1, AKAP10, CNIH3, ADPRM, CDCA3, CAP2, CLU, CATSPER2P1,
ATAD3B, CAHM, CDKN1C, ATG5, ADGRF3, CASP8, CEP128, ARHGEF26, RLIG1, ARHGAP42, CMPK1, COX17, KICS2, ALDH1B1, ACADSB, ALCAM, CEP83, ACOT9, BAK1, COPS7B, ARSJ, B4GALT5, CCP110, CHM, CRAMP1,
CDK4, ADAMTS7, CDC23, CMC4, ACVR1, CHRM2, C1GALT1C1, A2M, ARIH2OS, CAPN15, ATP6AP2, ARFGAP1, RUSF1, ARHGDIB, CAPZB, ANXA1, BKGD, CIRSR, CSTF2, ANKRD12, CTDSPL, ABCC5, CTHRC1, ANPEP, DNAI7,
ARL6IP1, CXADR, AHCYL1, ARID3B, CKLF-CMTM1, HIKESHI, COX7A2L, ABCC2, CDC45, ARFRP1, ACAT2, CENPV, CHCHD7, AGER, ABHD14A, CHMP4A, CHST12, GPRASP3, CENPA, CTNNBIP1, ALG10, BOP1, ANXA4, ASPSCR1, CHPF2,
MYG1, BMPR1A, BIRC6, RNF32-DT, C1orf21, COPB2, CCDC126, ARL6IP5, AK1, CCAR2, CD2BP2, BCAP31, CABYR, COMT, CCDC51, ACAD8, CCDC102A, ARL6IP6, CLCF1, CREM, CH25H, CNNM3, CEP15, CEP131, ACAD11,
CDC42EP1, ARHGAP29, CDC123, COG6, ACAD10, C21orf58, CA5BP1, LINC02902, ARHGEF39, CFAP263, APOC1P1, ARHGAP22, SPRING1, ARRB2, BRCA2, COL18A1, AK3, ADAMTS3, CCPG1, CCNJ, AGBL2, CXCL1, ALYREF, CCDC170, CWC22,
ACOX1, ATG101, AZI2, ODR4, AP4S1, CEP120, CUL2, CIART, CISD1, BBS5, CLEC11A, BTN2A3P, CCNB1IP1, RMP64, ATRIP, ARSI, ATP5F1C, ATP5PF, APPL2, CNRIP1, ATP6V0E2, CIMIP6, ABCD2, C1orf56, C1orf52,
ACSL1, CCL13, CBX4, ARMCX3, CDC42, CHST2, ACOT8, GATD3, CFAP300, CADPS, NAXE, CPPED1, ATP6V1B2, CARD16, CARD19, AURKAIP1, APOBEC3D, COL4A6, ARL4D, ADGRL4, C4orf33, CSGALNACT2, C5orf34, CCDC83, CNPPD1,
COL15A1, ABHD5, BTBD7, CDNF, CCDC124, AKR1C1, AMER1, ARMCX2, C1orf174, BCLAF1, COQ9, C1orf54, AGPAT1, CRYAB, CFAP184, CDCA7L, BUB1B, ARFIP2, ATF4, ARHGAP4, CCNG2, CCDC9B, CCDC89, BEST1, CNPY3,
CCDC180, STMP1, XTBD1, BRWD1-AS1, CIT, BICC1, CENPS, ATF1, CNDP2, C9orf43, ABHD2, ADAMTS6, ALPK1, CCRL2, ADGRG6, B3GALT6, ATE1, CCDC122, CFAP68, AK9, BTN3A2, CAMSAP1, AP3S2, CDC37, CIB2,
ARAP3, AP3M2, CUL3, BLOC1S6, CBFA2T2, COX11, ARHGEF6, ALKBH2, ATXN7L3B, ACSL5, MAIP1, ADM, BRIX1, CREBZF, CLPX, CHRAC1, ARF4, ANKRD33B, BIRC3, ACTRT3, CCDC106, CLINT1, BCHE, CEP104, COA8,
CCDC43, CDK15, CRYBG1, C9orf40, ADRM1, ADAMTS15, CRIP2, ASCC1, CMSS1, CASP4, C3orf38, C18orf63, CDC25C, CCDC6, CD99P1, BUB3, CEBPG, CDS2, CSNK1A1, API5, CEP97, ACSL3, APAF1, ADAM19, CAPN1,
ATP2A2, CEP68, CHCHD2, ASF1A, ARPC5L, BNIP2, CRKL, C5orf24, CCDC112, AAMP, BANP, C2orf76, CHMP6, CCDC78, CLSPN, CCDC163, ATP7A, ACSF3, AGXT2, ARMC6, CATSPERE, CDK2AP2, ARF6, B2M, AP3M1,
CEP162, CTR9, CNNM2, APH1B, ATG16L1, CSTF2T, ATP5MC1, ABLIM1, CHST3, ACTR1B, CLASRP, ANKRD28, CCDC85C, CLDN16, ATRN, CLTA, AKT1, BMAL2, BCL9, CDC42BPA, CTSA, BOLA3, CCDC169, CELF1, BRD3,
BOD1, ATP6AP1, AFAP1, ATP7B, COX16, CFAP77, ANKLE2, ABT1, ARID5A, MTRES1, CHN1, BLZF1, ATP6V0B, ABHD18, CELSR3, AQP11, CREB3L1, ANP32E, ALG1, CCDC28B, ANKRD37, APIP, CCNL2, CCDC138, TWNK,
ASPHD2, C8orf44-SGK3, B3GNT2, ATP5MF, ANKFY1, CLGN, C6orf62, AP5S1, ADO, CLASP1, CHKB-CPT1B, ACTG1, ARHGAP11A, C4orf36, CMIP, CAPZA1, CMAS, ATP6V1E1, ANKRD52, CEP76, COG8, APOOL, ZNG1C, ASH1L, AP1G2,
TRMO, BORCS6, B4GALT3, LINC02872, CLMB, ARMCX4, C18orf32, AP2M1, AAAS, CBX8, AKR1E2, BCL2A1, CDC7, AXIN2, ATMIN, ATP5MF-PTCD1, ANKRD27, CLCN7, APBA1, CCDC71, CDKN2B-AS1, APBB1IP, ADIRF, AP1G1, NOCT,
ATP6V1F, ATP6V1C1, CAPN7, C11orf71, ALKBH4, CC2D2A, C17orf100, CHERP, ANAPC15, C1RL, CCDC102B, CEP290, CAST, TIMM29, APOL1, CALCRL, PCOTH, AOX1, APH1A, ARMCX1, ARIH1, AMOTL1, CHCHD3, CCDC50, CIDECP1,
ATG13, FLACC1, CCDC15, AIFM1, CCDC144BP, BIN1, CDCA5, C1R, BDKRB1, BCAR3, ARMH3, AP4E1, CRH, C22orf39, ATF6, C1orf53, ACBD3, CASC3, ADCY9, ANKRD13A, CCDC90B, COBLL1, AP2A1, CEP152, ANAPC2,
BTBD10, BSN-DT, BCAS4, ATXN1, AKIRIN2, CEP41, RBIS, ASPH, ADARB1, C19orf73, RAB5IF, AGPAT3, NICOL1, CNP, CCNDBP1, C7orf25, COPS6, B3GALNT1, CEP170B, C12orf57, CPOX, CFAP52, CD109, CLBA1, APEX2,
COMMD3, BRWD1, ERG28, C4orf51, VMA22, GPAT4, C20orf96, CLN6, CD2AP, ABHD11, CCDC47, AP3D1, AP2B1, MTRFR, CHTOP, CCDC88A, ALS2, ARHGEF26-AS1, CAMK1, COA6, ADAM10, ATOX1, BAZ2A, BASP1, BLOC1S5,
AURKB, CNTROB, COQ10A, ABHD14A-ACY1, CENPM, CTSO, ANKS6, CDC25A, ZNG1E, CNOT10, CCDC86, ARPC1B, CPNE8, C16orf46, ATG4D, CENPK, APOA1, CORT, CHLSN, CENPQ, APOA2, ATXN3, C3orf70, MACIR, CARNMT1,
SHFL, SPMIP3, CPNE1, CPA4, BICDL3P, CTTNBP2NL, CREB1, BRD7, ABHD10, C14orf93, CUL1, AP1M1, ARMCX6, CHPT1, AP2A2, AXIN1, BPNT1, C20orf144, BCO1, APLF, COQ7, ABHD12, CC2D2B, ATP9A, C8orf33,
IHO1, ASCC2, ATP6V0A1, ARHGEF1, COMMD6, BRAF, CMTR2, ARHGEF11, CAV2, ANAPC10, CHMP1A, ARL5A, CHD6, ABHD17C, ATP5F1B, C22orf23, CES2, ARMH1, CNTD1, ACOT13, ANKRD46, ARHGAP33, CDIPT, AGO1, AGTPBP1,
BNC1, C6orf120, CORO7, CFAP97, CLASP2, CISH, ABRACL, CEP126, CENPF, ACD, CMC2, COL6A1, SHLD1, ADHFE1, CFAP69, ANGEL1, BAIAP2, CCT6A, APOL6, YJU2B, ACTL10, AHI1, SPOUT1, AAGAB, ABCE1,
APEH, COQ8A, CWF19L2, CDC27, CHIC1, ADCK2, SELENOH, CPSF3, B3GALT2, ACP3, AGBL5, CTF1, ABL1, CTSC, CERS6, ARHGAP18, ACAP2, ACSL4, ARRB1, CHD4, AGBL3, ARMC5, POPDC1-AS1, ALAD, BRCC3,
BRD9, CRYZL1, BMPER, SLIRP-OT1, CASP6, AHCTF1, CTBS, PAXX, CALR3, CTU1, CLN5, CDADC1, ACTR8, AP1S2, APC, CLPP, RPP38-DT, CRBN, ARL9, BLOC1S2, CCT8, COL16A1, BLCAP, MISO1, ANTXR2,
AEBP1, ABCC10, AP1AR, CEBPZ, CD302, ALKBH7, CAPN5, CPSF7, BTG4, CNIH1, ACAA2, C1orf216, CCDC184, BCAS2, CACFD1, CNOT6, ABHD8, BIRC5, INTS11, ARHGEF7, ATM, ASPN, CRY2, ARID4B, AKAP9,
FAM241A, APMAP, COL5A1, BSDC1, CTTN, CDO1, ABCA5, BCL3, AS3MT, CUTA, CFAP206, AK2, AZIN1, CSF1, CDC14B, CSPG4, CDK10, C1orf35, C11orf58, ARRDC2, DNAAF8, AMFR, CPTP, TRIR, ANO10,
BSCL2, ATAD2B, ACTR3, CSF1R, ARFGAP2, ASPHD1, CNIH4, ABCA1, PKD1L1-AS1, BCKDHA, AATF, AGK, CDKN2D, DGLUCY, AK8, CHURC1-FNTB, CDR2L, CCT3, CEP164, HDIP1, ANKRA2, CCNYL1, CAMTA2, CCNT2, APOL2,
AKAP1, ANKAR, AGL, POPDC1, CDC26, CDK1, CHMP2A, CEP70, ACP1, COL1A2, ATG14, AGFG2, ATP11C, ARHGAP26, BCL7C, COQ5, CLYBL, ARMH4, ANKIB1, ADIPOR2, ADPRS, ALG13, ARL2, CLEC2B, CLCN2,
CCDC150, APOM, CSNK1D, BATF2, FERRY3, CWC25, CARD8, CASC2, COL27A1, CORIN, AURKA, ANXA2R, CEP72, COMMD1, ACP6, ADAMTS5, C12orf43, CERK, CKAP4, CTCF, CDIP1, CEP57, COX10, C19orf53, CKB,
CCDC174, ANKRD24, ACTR6, CDC42BPB, CDC42SE2, CANX, CARS2, ALDH18A1, ALG9, CHAMP1, BAD, ARHGAP23, TEDC1, CHST7, BYSL, ACBD5, ADAMTS1, APPBP2, BORCS7, CORO2B, ADIPOR1, ATIC, ANKRD11, WASHC3, CHAF1A,
COMMD10, CFAP126, CETN3, BMS1P4, CD82, ATL2, BBS10, CLCN5, C1orf159, SPINDOC, CDCP1, CEP85L, RIMOC1, AIG1, CHI3L2, CPT1C, CD151, ANKRD9, CST3, CBX1, CRTC3, COA1, B3GAT3, ANP32B, ANKRD42,
ZNG1B, BLVRA, CABIN1, CCDC117, MICOS13, ACTN3, BTBD3, CFAP57, ART3, CBX3, ATAD1, CUL7, ASB3, CDK8, ARFGEF1, C1orf122, CTNNA1, CZIB, ADAMTS10, ODAD3, ATP6V0C, HROB, CHAC2, CORO1B, BCRP2,
CLIP2, ARL10, ASH2L, C22orf46P, ARMCX5-GPRASP2, PEX39, CEP295, ABCB10, LY6S-AS1, ASB8, BIN3, COPS7A, BACE2, ASNS, BRAT1, BRF2, C1QBP, BLMH, ANKRD13D, ARG2, CACNB3, CELF6, CARM1, PIERCE1, CNNM4,
BMI1, CHMP4B, AARS2, CADM1, BCL7B, C2orf68, ATRAID, CLN8, CCDC77, COX4I1, CDKL5, BABAM2, BTN2A1, ANKRD50, ASCC3, FSAF1, CAP1, APOBEC3C, CCDC13, COPE, BAP1, CLHC1, ALDH16A1, ANAPC7, C1orf74,
AP5M1, CDIN1, CORO6, ARHGEF28, APOC1, CWC15, CCT7, BOC, CCDC85B, CCT6B, C11orf65, BANF1, CARF, CCDC38, CCDC7, CREBL2, C22orf15, ANKRD26, CLK2, AKT3, BBS2, CC2D1A, DEPP1, CCM2, A4GALT,
CBR4, CDK5RAP3, VXN, BATF3, BTBD1, CDC40, BCAT1, ALG2, APBB3, CLTCL1, GPAT3, CMTM3, ARPC4, CATSPERG, C2CD5, FAAP100, ANKHD1, CPSF6, CD274, AFMID, ANKRD16, CD4, B4GALT4, ARHGAP24, COPZ2,
ADAT2, ATXN2L, CCNA2, TMEM250, BUD13, ADAMTS12, BTD, ARPP19, ABHD3, C6orf132, ACP2, CDK5R1, AREL1, BRWD3, AKT2, CCDC57, CCNF, ARMCX5, AKAP7, CD14, CSNK1G1, CSRNP2, ACIN1, CEP112, CITED2,
C6orf52, CPQ, BCAS3, ATG2B, CDC20, CYBC1, ACBD6, ATP5ME, CHURC1, CCT4, ASXL2, ANKS3, ACO1, BAZ1A, CENPT, ADCY4, C10orf67, CDC6, CTNNB1, ANG, AADAT, CHORDC1, CEP350, CACYBP, ARL6IP4,
ARHGEF18, AXDND1, CHEK2, ATF6B, ARSD, AK7, KYAT1, ATP5MC2, ABTB1, CDC14A, NKAPD1, AKAP17A, C18orf54, CINP, AGO4, AGPS, ARHGAP12, B3GNT9, B4GALT2, ATG4C, ACBD4, CIAO1, CA12, COG7, ALG5,
CALM3, COQ8B, CC2D1B, ATAD3A, APP, CPT2, CGRRF1, ABI1, PRMT2IP, CA5B, CEP192, CBX6, ARSG, PRXL2C, CRTC2, CDKN2A, CRADD, ATG4B, CCNK, ALG11, C8orf76, QTGAL, LIAT1, IFT38, CABCOCO1,
ANGPT2, CHTF8, ARPIN, ANKRD10, ADI1, RTL10, CDK13, CALR, AMIGO2, ATP6V0E1, PHAF1, ACSF2, NDUFAF8, ALDH4A1, C3orf52, CRIPT, CACTIN, CHTF18, MIX23, ARHGAP10, CKAP2, AGPAT4, CDH4, AAR2, ARAP1,
CDKN2B, CLN3, BROX, AFTPH, ABCF2, CAD, CATSPERD, CENPW, C18ORF21, BMP2, CUL9, UQCC6, CFAP418, CRTAP, BCO2, BDNF-AS, COMMD8, B9D1, ACSS2, ASB6, ARF5, ARHGEF10, ATL3, AKTIP, ARFGEF2,
AKR7A2, CTDSPL2, YWHAH-AS1, APOBEC3F, ANGPTL5, C1QTNF1, ARFIP1, CREB3L4, CNOT6L, ATP5F1A, BORCS7-ASMT, ARL5B, ABHD15, CNOT7, CCDC34, AMMECR1L, CABLES2, CCDC14, CD55, GOLM2, MTNAP1, ATXN7L2, ALKBH8, ACVR2A, CISD2,
CD38, ANKRD30BL, APBB2, CDK14, COPG2, COL5A2, SNHG32, ATXN1L, AVPI1, CRYL1, CEP170, C10orf88, COPS8, ASAP3, ANAPC16, VPS50, COL8A1, BTBD9, CGGBP1, CCDC87, ANAPC5, ARID3A, BOK-AS1, DORIP1, CPSF2,
BICD1, CLTB, CDK11A, CANT1, CSDE1, ANKRD13C, CLDND1, BZW1, CENPH, AFG3L1P, CISD3, CEP250, ALG10B, CHEK1, CHCHD1, CCDC134, COX7A2, BNIP1, CDHR4, BCL2L2, ARL16, ACTR1A, COX18, BPTF, CLPB,
SPACDR, CAAP1, CNPY2, ATG12, BTN3A1, ASXL1, C19orf44, ANKZF1, CERT1, CTPS2, C5orf15, CSAD, ARHGAP5-AS1, ARPC3, COL24A1, ARL1, COQ4, ARAF, COL6A4P1, C8orf82, C1D, ATAD2, CACNA1C, ABI2, BCKDHB,
CCDC32, ADH5, CCDC110, AFAP1L1, CFAP299, CCNE2, CUX1, ASAP2, LINC03040, C1QTNF9B, BRK1, COX6A1, RMC1, COLEC12, CLIC2, BSN, CTDSP1, FMC1, CTNNAL1, CBLB, CLEC14A, CASP7, CAPG, CLCC1, CENPO,
CSPP1, ANKH, BBS4, ABCD4, ACAT1, BTBD8, CLDN11, BAG2, CCDC24, COX7B, TOP6BL, C21orf91, CCSER2, ATXN7, REX1BD, BRIP1, ANXA7, C11orf16, BCS1L, ANKRD40, ADAMTSL1, C1GALT1, NCBP3, CCDC137, BRME1,
AMDHD1, ARNT, CHUK, CCDC8, ACOT7, AAK1, AP4M1, CAPRIN2, BCL2L2-PABPN1, C14orf132, COX15, CDC16, CFAP210, CARD6, ATP6V0D1, CAPRIN1, ATXN7L3, ATP5F1D, CCDC22, CPLANE1, AIDA, CAB39L, ANGEL2, CARS1, BIVM,
BCL10, ACSS3, COG3, COX19, ARF3, B3GLCT, FIRRM, CA13, SPACA9, ADD1, APLP2, ADGRA3, ATXN7L1, COTL1, BRPF1, CHMP1B, CSMD2, BCR, ANKRD36B, CERS5, ALG8, BTF3, ASF1B, ADAMTS2, CYREN,
CPEB4, C11ORF48, AVIL, CBLN3, CTNND1, AKAP13, BHMT2, CUL5, ACER3, BUD31, ALDH3A2, ARV1, CDK17, BMAL1, CHFR, CNEP1R1, BLOC1S5-TXNDC5, CRLF3, CAMK2N1, CFAP45, BCL2L13, CMTM7, AGAP11, COL4A5, ATP8A1,
ARHGEF10L, BHLHE41, CRY1, ABCA8, AKT1S1, COG1, CCT2, ADAR, CHST14, CLCN6, ALG3, C17orf75, C5orf22, ABCB7, BMP2K, CFAP298, CDC25B, ACYP2, ABCA11P, CPEB3, CCNG1, ANGPTL4, ALAS1, CLK4, ASS1,
CAT, ATPAF2, MIR1915HG, CLUH, FAAP20, ANKRD31, CFAP70, COQ6, CDK20, ARHGEF2, TMEM267, TLE5, ANKRD44, ANGPT1, ASB7, AFF1, BCCIP, ARMC8, CCDC25, AKAP12, RIOX1, ALLC, ADCK1, ABLIM3, CEP135,
BAZ2B, CEBPD, ACTA2, LINC03042, ACER2, CDT1, AZIN2, BFAR, ALDOA, KNL1, CAMTA1, ATXN2, BCL2L12, CCDC40, CD99L2, ARHGAP31, CCDC82, COA5, ATAD5, AFAP1L2, AKIRIN1, ABCB9, ZFTA, ATG9A, CDCA4,
CACNA2D1, C16orf86, INTS13, CFAP20DC, BOLA1, ZNF22-AS1, DCPH1, CWF19L1, CCDC18, ARSL, ATP5PO, ANKRD33, C1orf50, COMMD2, APOBEC3B, ARSB, ANKRD17, APOO, CCDC142, COPRS, ACTR5, CTSK, C8orf44, AP5Z1, CRACR2A,
BTRC, AKIP1, ACAD9, COPZ1, ATP5MG, CKLF, ANAPC4, ATPAF1, ASAH1, C15orf40, ANKS1A, COPS2, AGTR1, LINC02817, B9D2, BZW2, CD164, CUTC, CIB1, VPS35L, AGAP3, C4orf46, CSNK2A2, CDK9, ANAPC11,
ARIH2, COMMD5, ADSS2, CDON, CD47, CLP1, ACVRL1, CFAP44, ARGLU1, BTF3L4, BTN2A2, BMPR2, AASDHPPT, CEMP1, AARSD1, BBS9, CCDC59, ADAT1, ALG6, ANTXR1, COG5, ARL2-SNX15, CASP2, CHKA, ARID1B,
ATP8B3, AANAT, ADISSP, BCL7A, AMOT, ATP6V1H, ACOX3, CETN2, ABHD17B, CDK2AP1, ATP11B, AUNIP, BTBD19, CFAP53, CNOT11, CCDC186, CLDN12, CHAC1, CDH2, EMSY, MCUB, AGPAT5, CCDC39, BCL2, CDKN2AIP,
ASPM, CEP78, C11orf24, COA4, ACTB, COG2, CTSD, COA3, CHD9, CCDC121, CMTM6, ABHD6, CREBBP, AGAP1, CENPE, CD320, CCDC9, ACTR3B, ALKBH3, AVEN, CSE1L, CNOT4, SNHG28, ALMS1, ANKMY2,
C12orf71, ALDOC, DNAAF9, COLGALT1, CPSF4, COPS4, ALDH9A1, ANKHD1-EIF4EBP3, AASDH, DEMA1, BTG2, BCDIN3D, CLCN4, BMF, CFLAR, CALU, CLOCK, BRAP, RTRAF, CSTF3, STPG4, CHCT1, MOSMO, ADAT3, BBX,
ADK, C19orf47, BMS1, ACOT2, C14orf119, AP4B1, CRYBB2P1, BLM, B3GNT8, BBS12, AOPEP, KYAT3, CCT6A3P, ASNSD1, CCDC146, CIMIP5, ARHGAP11B, BLOC1S3, ATP6V1G1, CLIP1, CSNK1G2, ABCD3, CNOT3, CDK5RAP1, COPG1,
BPHL, BLOC1S4, ADAMTSL5, ALDH7A1, CBX3P2, CENPN, ATF2, CHPF, CSNK2A1, ATP5MJ, ATP6V0A2, AHSA1, IFTAP, ATP8B1, B4GALT6, C2CD2, CHKB, ABCC1, AMN1, BTG3, AMPD2, CPD, CRAT, CCDC71L, CBFB,
CDC34, AKR1A1, APRT, CIDEB, ACY1, CTNS, CMC1, C9orf85, HPF1, CPNE7, ACTMAP, ARL13B, CTBP1, C9orf163, ATG2A, ABCA6, CTSL, AMZ2P1, CRYZ, BMERB1, CRLS1, ARSK, ABHD14B, CNTLN, ASL,
C8orf48, CDC42EP3, ATP1B3, COX14, CLEC3B, ACAA1, ATP10A, CORO7-PAM16, ABCF3, ATG7, CUEDC1, ALDH6A1, BICD2, BOD1L1, NOPCHAP1, CHCHD4, ACCS, CARHSP1, AKR1B1, CHP1, CKS1B, CHD1L, AAMDC, TMEM268, ATP9B,
CFLAR-AS1, AUP1, CAMLG, CAPN10, CLPTM1, CASK, CSNK1G3, BACE1, ARCN1, C2orf42, AP3B1, BABAM1, COPB1, CAND1, METTL26, BBLN, ANKRD53, AGO3, TSLIG2, ADAMTS9-AS2, C8G, CTDNEP1, ABCA7, DNAAF19, ARL4C,
ARMC1, CCDC171, CLSTN1, ASTE1, ARHGAP1, CERCAM, ARHGAP19-SLIT1, BNIP3, ATP5MC3, ILRUN, CASP9, ACTL6A
